L-lactate dehydrogenase (NAD+) activity
Xenopus tropicalis, Gene Ontology annotations

Catalysis of the reaction: (S)-lactate + NAD+ = pyruvate + NADH + H+.

Identifier: GO:0004459
Parent terms: is a L-2-hydroxycarboxylate dehydrogenase (NAD+) activity; is a L-lactate dehydrogenase activity
Aspect: molecular function
Evidence codes: IBA biological aspect of ancestor; IEA electronic annotation

Genes annotated directly (3):
- ldha (lactate dehydrogenase A): enables, IEA; IBA
- uevld (UEV and lactate/malate dehyrogenase domains): enables, IBA
- ldhb (lactate dehydrogenase B): enables, IEA; IBA
